# MSL complex

Organism: Rattus norvegicus
Source: Gene Ontology annotations
Aspect: cellular component
Evidence codes: IBA biological aspect of ancestor; IEA electronic annotation; ISO sequence orthology; ISS sequence or structural similarity

A histone acetyltransferase complex that catalyzes the acetylation of a histone H4 lysine residue at position 16. In human, it contains the catalytic subunit MOF, and MSL1, MSL2 and MSL3.

Genes annotated directly (5):
- Msl3 (MSL complex subunit 3): part of, IBA; IEA; ISO
- Msl2 (MSL complex subunit 2): part of, IEA; ISO
- Msl3l2 (male-specific lethal 3-like 2): part of, IBA
- Kat8 (lysine acetyltransferase 8): part of, ISS; IBA; IEA; ISO
- Msl1 (MSL complex subunit 1): part of, IEA; ISO

Identifier: GO:0072487
Parent terms: is a H4 histone acetyltransferase complex
